uterus (part 3 of 3)
Mus musculus, Alliance of Genome Resources curated wild-type expression

Identifier: EMAPA:29915
Parent terms: part of female reproductive system
Child terms with annotated genes: uterine horn (29); endometrium (172); myometrium (103); adventitia of uterus (1); cervix uteri (469); vasculature of uterus (10); mesometrium (22); uterus stroma (33); uterus lumen (1); uterus serosa (1); uterus epithelium (102)
Aspect: anatomical structure
Further genes annotated only to more specific terms: 435

Genes expressed here, continued:
- Ppp1r9b (protein phosphatase 1, regulatory subunit 9B): (TS28, knock-in reporter) PMID:24194600
- Ppp2cb: (TS28, knock-in reporter) PMID:24194600
- Ppp4r2: (TS28, knock-in reporter) PMID:24194600
- Ppt2: (TS28, knock-in reporter) PMID:24194600
- Pptc7: (TS28, knock-in reporter) PMID:24194600
- Prcc: (TS28, northern) PMID:11435707
- Prdm10: (TS28, RT-PCR) PMID:20132732
- Prdm4: (TS28, northern) PMID:23918801; (TS28, knock-in reporter) PMID:24194600
- Prdm6: (TS28, RT-PCR) PMID:16537907
- Prdx2: (TS28, western) PMID:19899112
- Prelp: (TS28, knock-in reporter) PMID:24194600
- Prg3: (TS28, knock-in reporter) PMID:24194600
- Prickle1: (TS28, RT-PCR) PMID:17868671
- Prickle2: (TS28, RT-PCR) PMID:17868671
- Primpol: (TS28, knock-in reporter) PMID:24194600
- Prkab1: (TS28, knock-in reporter) PMID:24194600
- Prkab2: (TS28, knock-in reporter) PMID:24194600
- Prkcsh: (TS28, knock-in reporter) PMID:24194600
- Prkg1: (TS28, knock-in reporter) PMID:24194600
- Prmt1: (TS28, RT-PCR) PMID:10848611; (TS28, northern) PMID:10848611
- Prokr1: (TS28, knock-in reporter) PMID:24194600
- Prpf18 (pre-mRNA processing factor 18): (TS28, knock-in reporter) PMID:24194600
- Prpf6: (TS28, knock-in reporter) PMID:24194600
- Prr15l: (TS28, knock-in reporter) PMID:24194600
- Prrx1: (TS28, northern) PMID:1360403
- Prss12: (TS28, RT-PCR)
- Prss22 (serine protease 22): (TS28, RT-PCR) PMID:14583634
- Prss27: (TS28, RT-PCR) PMID:14583634
- Prss28 (serine protease 28): (TS28, RT-PCR) PMID:11425330; (TS28, RT-PCR) PMID:14583634
- Prss29: (TS28, RT-PCR) PMID:14583634
- Prss32: (TS28, RT-PCR) PMID:14583634
- Prss33: (TS28, RT-PCR) PMID:14583634
- Prss40 (serine protease 40): (TS28, knock-in reporter) PMID:24194600
- Prss8: (TS28, RT-PCR) PMID:20152175
- Prune1: (TS28, knock-in reporter) PMID:24194600
- Psap: (TS28, RT-PCR) PMID:15469878
- Psd: (TS28, northern) PMID:19494129
- Psen1: (TS28, knock-in reporter) PMID:24194600
- Pskh1: (TS28, knock-in reporter) PMID:24194600
- Psmc6: (TS28, knock-in reporter) PMID:24194600
- Psmd5: (TS28, knock-in reporter) PMID:24194600
- Psme1: (TS28, knock-in reporter) PMID:24194600
- Psmf1: (TS28, knock-in reporter) PMID:24194600
- Ptcd3 (pentatricopeptide repeat domain 3): (TS28, knock-in reporter) PMID:24194600
- Ptch2: (TS28, knock-in reporter) PMID:24194600; (TS28, RT-PCR)
- Ptger1: (TS28, RT-PCR)
- Ptger2: (TS28, knock-in reporter) PMID:24194600
- Ptges: (TS28, immunohistochemistry) PMID:12080039
- Ptgs1: (TS28, RNA in situ) PMID:31772225; (TS28, northern) PMID:9751758
- Ptgs2: (TS28, immunohistochemistry) PMID:29911998; (TS28, RT-PCR) PMID:29911998
- Ptk7: (TS28, knock-in reporter) PMID:24194600; (TS28, northern) PMID:15019986
- Ptma: (TS28, knock-in reporter) PMID:24194600
- Ptms: (TS28, knock-in reporter) PMID:24194600
- Ptn: (TS28, RT-PCR) PMID:9325176; (TS28, northern) PMID:8537330
- Ptpdc1: (TS28, knock-in reporter) PMID:24194600
- Ptpmt1: (TS28, RT-PCR) PMID:15247229
- Ptpn14 (protein tyrosine phosphatase, non-receptor type 14): (TS28, knock-in reporter) PMID:24194600
- Ptpn4: (TS28, RT-PCR) PMID:19107198
- Ptpn5: (TS28, knock-in reporter) PMID:24194600
- Ptprc: (TS28, immunohistochemistry) PMID:8182339
- Ptprk: (TS26, RNA in situ) PMID:9510027
- Ptpro: (TS28, RT-PCR)
- Ptprs: (TS28, knock-in reporter) PMID:24194600
- Ptpru: (TS28, knock-in reporter) PMID:24194600
- Pum2: (TS28, knock-in reporter) PMID:24194600; (TS28, northern) PMID:11780640
- Pygo2: (TS28, knock-in reporter) PMID:24194600
- R3hcc1l: (TS28, knock-in reporter) PMID:24194600
- R3hdm1: (TS28, knock-in reporter) PMID:24194600
- Rab11a: (TS28, knock-in reporter) PMID:24194600
- Rab11fip5: (TS28, knock-in reporter) PMID:24194600
- Rab23 (RAB23, member RAS oncogene family): (TS28, knock-in reporter) PMID:24194600
- Rab34: (TS28, knock-in reporter) PMID:24194600
- Rab35: (TS28, knock-in reporter) PMID:24194600
- Rab36: (TS28, knock-in reporter) PMID:24194600
- Rab3ip: (TS28, knock-in reporter) PMID:24194600
- Rab40c: (TS28, knock-in reporter) PMID:24194600
- Rab43: (TS28, knock-in reporter) PMID:24194600
- Rab4a: (TS28, knock-in reporter) PMID:24194600
- Rabac1: (TS28, knock-in reporter) PMID:24194600
- Rabl2 (RAB, member RAS oncogene family-like 2): (TS28, knock-in reporter) PMID:24194600
- Rabl6: (TS28, knock-in reporter) PMID:24194600
- Rad1: (TS28, knock-in reporter) PMID:24194600
- Rad50: (TS28, northern) PMID:8910585
- Raf1: (TS28, RT-PCR) PMID:12133899; (TS28, northern) PMID:1690378
- Ramp1 (receptor (calcitonin) activity modifying protein 1): (TS28, knock-in reporter) PMID:24194600
- Ranbp2: (TS28, knock-in reporter) PMID:24194600
- Rangap1: (TS28, northern) PMID:8314081
- Rap2b: (TS28, knock-in reporter) PMID:24194600
- Rapgef1: (TS28, knock-in reporter) PMID:24194600; (TS28, RT-PCR) PMID:39141165
- Rasa1: (TS28, knock-in reporter) PMID:24194600
- Rasa3 (RAS p21 protein activator 3): (TS28, knock-in reporter) PMID:24194600
- Rasd1 (RAS, dexamethasone-induced 1): (TS28, knock-in reporter) PMID:24194600
- Rassf8: (TS28, knock-in reporter) PMID:24194600
- Raver1: (TS28, northern) PMID:16051233; (TS28, RT-PCR) PMID:18061163
- Rb1: (TS28, northern) PMID:2671991
- Rbbp4: (TS28, RNase protection) PMID:7503932
- Rbbp7 (retinoblastoma binding protein 7, chromatin remodeling factor): (TS28, RNase protection) PMID:7503932
- Rbl1: (TS28, northern) PMID:7490090
- Rbl2: (TS28, knock-in reporter) PMID:24194600
- Rbm22: (TS28, knock-in reporter) PMID:24194600
- Rbm24 (RNA binding motif protein 24): (TS28, RT-PCR) PMID:25313962
- Rbm26: (TS28, knock-in reporter) PMID:24194600
- Rbm34: (TS28, knock-in reporter) PMID:24194600
- Rbm4b: (TS28, knock-in reporter) PMID:24194600
- Rbms1: (TS28, knock-in reporter) PMID:24194600
- Rbmx: (TS28, knock-in reporter) PMID:24194600
- Rbp4: (TS28, knock-in reporter) PMID:24194600
- Rbpms: (TS28, RT-PCR) PMID:40602408
- Rbpms2: (TS28, RT-PCR) PMID:40602408
- Rcc2: (TS28, knock-in reporter) PMID:24194600
- Rcn3: (TS28, knock-in reporter) PMID:24194600
- Rdx (radixin): (TS28, knock-in reporter) PMID:24194600
- Rer1: (TS28, knock-in reporter) PMID:24194600
- Retsat: (TS28, knock-in reporter) PMID:24194600
- Rev3l: (TS28, knock-in reporter) PMID:24194600
- Rexo2: (TS28, knock-in reporter) PMID:24194600
- Rexo4: (TS28, knock-in reporter) PMID:24194600
- Rfc1 (replication factor C (activator 1) 1): (TS28, knock-in reporter) PMID:24194600
- Rft1: (TS28, knock-in reporter) PMID:24194600
- Rfx7: (TS28, knock-in reporter) PMID:24194600
- Rgp1 (RAB6A GEF compex partner 1): (TS28, knock-in reporter) PMID:24194600
- Rgs12: (TS28, immunohistochemistry) PMID:16145674
- Rgs2: (TS28, RT-PCR)
- Rgs22: (TS28, knock-in reporter) PMID:24194600
- Rgs3: (TS28, northern) PMID:12036301
- Rgs4: (TS28, knock-in reporter); (TS28, RT-PCR)
- Rgs5: (TS28, RT-PCR); (TS28, knock-in reporter); 1 more
- Rhbdl3: (TS28, knock-in reporter) PMID:24194600
- Rhobtb1: (TS28, northern) PMID:12426103
- Rhobtb2: (TS28, northern) PMID:12426103
- Rhobtb3: (TS28, northern) PMID:12426103
- Rhox4b: (TS28, RT-PCR) PMID:14648851
- Ric8a (RIC8 guanine nucleotide exchange factor A): (TS28, knock-in reporter) PMID:24194600
- Ric8b: (TS28, knock-in reporter) PMID:24194600
- Rilpl1: (TS28, knock-in reporter) PMID:24194600
- Rilpl2: (TS28, knock-in reporter) PMID:24194600
- Rin3: (TS28, knock-in reporter) PMID:24194600
- Rint1: (TS28, knock-in reporter) PMID:24194600
- Riok2: (TS28, knock-in reporter) PMID:24194600
- Rln1: (TS28, knock-in reporter) PMID:24194600
- Rln3: (TS28, knock-in reporter) PMID:24194600
- Rmp64: (TS28, knock-in reporter) PMID:24194600
- Rnaset2b: (TS28, knock-in reporter) PMID:24194600
- Rnf10: (TS28, knock-in reporter) PMID:24194600
- Rnf121: (TS28, knock-in reporter) PMID:24194600
- Rnf13: (TS28, knock-in reporter) PMID:24194600
- Rnf180: (TS28, northern) PMID:18363970
- Rnf186: (TS28, knock-in reporter) PMID:24194600
- Rnf25: (TS28, knock-in reporter) PMID:24194600
- Rnmt: (TS28, knock-in reporter) PMID:24194600
- Ror2: (TS28, immunohistochemistry) PMID:24753105
- Rp9: (TS28, knock-in reporter) PMID:24194600
- Rpl23: (TS28, northern) PMID:11124519
- Rpl7l1: (TS28, knock-in reporter) PMID:24194600
- Rprd1b: (TS28, western) PMID:22264791
- Rptor: (TS28, knock-in reporter) PMID:24194600
- Rrad: (TS28, knock-in reporter) PMID:24194600
- Rrbp1: (TS28, northern) PMID:11167022
- Rrm1 (ribonucleotide reductase M1): (TS28, knock-in reporter) PMID:24194600
- Rrp8: (TS28, knock-in reporter) PMID:24194600
- Rtn2: (TS28, northern) PMID:9530622
- Rtn4ip1: (TS28, knock-in reporter) PMID:24194600
- Rtraf: (TS28, knock-in reporter) PMID:24194600
- Rufy3: (TS28, knock-in reporter) PMID:24194600
- Rxfp1: (TS28, RT-PCR) PMID:15256493
- Rxfp2: (TS28, RT-PCR) PMID:15256493
- Rxfp4: (TS28, knock-in reporter) PMID:24194600
- S1pr1: (TS28, northern) PMID:11443127
- S1pr2: (TS28, northern) PMID:11443127
- S1pr3: (TS28, northern) PMID:11443127
- S1pr4: (TS28, RT-PCR)
- Sacm1l: (TS28, knock-in reporter) PMID:24194600
- Samd9l: (TS28, RT-PCR) PMID:21412262; (TS28, knock-in reporter) PMID:24194600
- Sars1 (seryl-tRNA synthetase 1): (TS28, knock-in reporter) PMID:24194600
- Sart1: (TS28, knock-in reporter) PMID:24194600
- Satb1: (TS28, knock-in reporter) PMID:24194600
- Sbf2: (TS28, northern) PMID:16750429
- Sbno1: (TS28, knock-in reporter) PMID:24194600
- Scamp5: (TS28, knock-in reporter) PMID:24194600
- Scgb1a1: (TS28, western) PMID:8756763
- Scgb3a1: (TS28, RNA in situ) PMID:12175512
- Scin: (TS28, western) PMID:9819354
- Scn11a: (TS28, RT-PCR) PMID:10623609; (TS28, RT-PCR)
- Sdha: (TS28, knock-in reporter) PMID:24194600
- Sds: (TS28, RT-PCR) PMID:15757516
- Sdsl: (TS28, RT-PCR) PMID:15757516
- Sebox: (TS28, RT-PCR) PMID:18753614; (TS28, RT-PCR) PMID:22805237
- Sec63: (TS28, knock-in reporter) PMID:24194600
- Selenoh: (TS28, northern) PMID:17337453
- Selenop: (TS27, northern) PMID:7716129; (TS28, northern) PMID:7716129
- Sema4d: (TS28, knock-in reporter) PMID:24194600
- Sema5a: (TS28, knock-in reporter); (TS28, RT-PCR)
- Sema6a: (TS28, knock-in reporter) PMID:24194600
- Sema6c: (TS28, RT-PCR); (TS28, knock-in reporter)
- Sema6d: (TS28, RT-PCR) PMID:14715272; (TS28, northern) PMID:14715272
- Septin5: (TS28, knock-in reporter) PMID:24194600
- Serf2: (TS28, knock-in reporter) PMID:24194600
- Serpinb11 (serine (or cysteine) peptidase inhibitor, clade B (ovalbumin), member 11): (TS28, RT-PCR) PMID:17562709
- Serpinb2: (TS28, RT-PCR) PMID:8902998
- Serpinb3c: (TS28, RT-PCR) PMID:9828132
- Serpinb5: (TS28, RNA in situ)
- Serpinb6a: (TS28, northern) PMID:16175637
- Sesn1: (TS28, knock-in reporter) PMID:24194600
- Setd6: (TS28, knock-in reporter) PMID:24194600
- Sf3b1: (TS28, northern) PMID:11252167
- Sfxn1: (TS28, knock-in reporter) PMID:24194600
- Sfxn5: (TS28, knock-in reporter) PMID:24194600
- Sgpl1: (TS28, knock-in reporter) PMID:24194600
- Sgta: (TS28, knock-in reporter) PMID:24194600
- Siglec1: (TS28, knock-in reporter) PMID:24194600
- Siglec15: (TS28, RT-PCR) PMID:30833750
- Sik1: (TS28, knock-in reporter) PMID:24194600
- Sipa1l1: (TS28, knock-in reporter) PMID:24194600
- Sirt1: (TS28, northern) PMID:12482959
- Sirt3: (TS28, knock-in reporter) PMID:24194600
- Ska2: (TS28, knock-in reporter) PMID:24194600
- Skil: (TS27, RNA in situ) PMID:8834472; (TS28, RNase protection) PMID:8834472
- Skint10: (TS28, RT-PCR) PMID:18408721
- Skint11: (TS28, RT-PCR) PMID:18408721
- Skint2: (TS28, RT-PCR) PMID:18408721
- Skint3: (TS28, RT-PCR) PMID:18408721
- Skint4: (TS28, RT-PCR) PMID:18408721
- Skint5: (TS28, RT-PCR) PMID:18408721
- Skint6: (TS28, RT-PCR) PMID:18408721
- Skint7: (TS28, RT-PCR) PMID:18408721
- Skint8: (TS28, RT-PCR) PMID:18408721
- Skint9: (TS28, RT-PCR) PMID:18408721
- Slbp: (TS28, RT-PCR) PMID:26159997
- Slc11a2: (TS28, RT-PCR) PMID:8661115
- Slc18a1 (solute carrier family 18 (vesicular monoamine), member 1): (TS28, RT-PCR)
- Slc1a1: (TS28, knock-in reporter) PMID:24194600
- Slc25a21: (TS28, RT-PCR) PMID:19825180
- Slc25a24: (TS28, knock-in reporter) PMID:24194600
- Slc25a25: (TS28, knock-in reporter) PMID:24194600
- Slc25a28: (TS28, northern) PMID:16511496
- Slc25a3: (TS28, knock-in reporter) PMID:24194600; (TS28, RT-PCR) PMID:25313962
- Slc25a37: (TS28, northern) PMID:16511496
- Slc29a4: (TS28, RT-PCR) PMID:17408864
- Slc2a12: (TS28, RT-PCR) PMID:15465484
- Slc2a2: (TS28, knock-in reporter) PMID:24194600
- Slc35b4: (TS28, knock-in reporter) PMID:24194600
- Slc35g1 (solute carrier family 35, member G1): (TS28, knock-in reporter) PMID:24194600
- Slc37a4: (TS28, northern) PMID:9822626
- Slc38a12: (TS28, knock-in reporter) PMID:24194600
- Slc39a5: (TS28, knock-in reporter) PMID:24194600
- Slc39a7: (TS28, knock-in reporter) PMID:24194600
- Slc39a8: (TS28, knock-in reporter) PMID:24194600
- Slc3a2: (TS28, northern) PMID:21711689
- Slc40a1 (solute carrier family 40 (iron-regulated transporter), member 1): (TS28, knock-in reporter); (TS28, knock-in reporter) PMID:24194600; 1 more
- Slc41a1: (TS28, knock-in reporter) PMID:24194600
- Slc45a3: (TS28, knock-in reporter) PMID:24194600
- Slc46a3: (TS28, knock-in reporter) PMID:24194600
- Slc50a1: (TS28, knock-in reporter) PMID:24194600
- Slc61a1: (TS28, RT-PCR) PMID:27272503
- Slc6a11: (TS28, RT-PCR)
- Slc6a3: (TS28, knock-in reporter) PMID:24194600
- Slc6a9: (TS28, RT-PCR); (TS28, knock-in reporter)
- Slc75a1: (TS28, knock-in reporter) PMID:24194600
- Slc7a1: (TS28, RT-PCR) PMID:9334265
- Slc7a14: (TS28, RT-PCR) PMID:24670872
- Slc7a2: (TS28, RT-PCR) PMID:9334265; (TS28, knock-in reporter) PMID:24194600
- Slc7a8: (TS28, RT-PCR)
- Slc8a3: (TS28, knock-in reporter) PMID:24194600
- Slc9a6: (TS28, RT-PCR)
- Slitrk5: (TS28, northern) PMID:14550773
- Slitrk6: (TS28, northern) PMID:14550773
- Smarca1 (SNF2 related chromatin remodeling ATPase 1): (TS28, northern) PMID:11359880
- Smarca5: (TS28, northern) PMID:11359880
- Smarcd2: (TS28, knock-in reporter) PMID:24194600
- Smim11: (TS28, knock-in reporter) PMID:24194600
- Smim8: (TS28, knock-in reporter) PMID:24194600
- Smoc2: (TS28, knock-in reporter) PMID:24194600
- Smtnl1: (TS28, western) PMID:18310078
- Smurf1: (TS28, knock-in reporter) PMID:24194600
- Smurf2: (TS28, knock-in reporter) PMID:24194600
- Snai2: (TS28, knock-in reporter) PMID:24194600
- Snapc1: (TS28, knock-in reporter) PMID:24194600
- Snapin: (TS28, knock-in reporter) PMID:24194600
- Sncg: (TS28, RT-PCR) PMID:18424589
- Snx18: (TS28, knock-in reporter) PMID:24194600
- Snx27: (TS28, knock-in reporter) PMID:24194600
- Snx3: (TS28, knock-in reporter) PMID:24194600
- Sobp: (TS28, RT-PCR) PMID:18579736
- Socs1: (TS28, knock-in reporter) PMID:24194600
- Sohlh2: (TS28, RT-PCR) PMID:22805237
- Sort1: (TS28, knock-in reporter) PMID:24194600
- Sox17: (TS28, immunohistochemistry) PMID:39726108; (TS27, immunohistochemistry) PMID:39726108
- Sox18: (TS28, knock-in reporter) PMID:24194600
- Sox2 (SRY (sex determining region Y)-box 2): (TS28, RT-PCR) PMID:19767420
- Sox2ot: (TS28, RT-PCR) PMID:19767420
- Sp5: (TS28, knock-in reporter) PMID:24194600
- Spag4: (TS28, knock-in reporter) PMID:24194600
- Sparc: (TS28, RT-PCR) PMID:40544540
- Spast: (TS28, knock-in reporter) PMID:24194600
- Spata2: (TS28, knock-in reporter) PMID:24194600
- Spata6: (TS28, knock-in reporter) PMID:24194600
- Spin1: (TS28, knock-in reporter) PMID:24194600
- Spint1: (TS28, RT-PCR) PMID:20152175
- Spint2: (TS28, RT-PCR) PMID:20152175
- Spp1: (TS28, knock-in reporter) PMID:24194600
- Sprr1b (small proline-rich protein 1B): (TS28, knock-in reporter) PMID:24194600
- Sprr3: (TS28, knock-in reporter) PMID:24194600
- Spry4: (TS28, knock-in reporter) PMID:29964027
- Srcin1: (TS28, knock-in reporter) PMID:24194600
- Srd5a3: (TS28, knock-in reporter) PMID:24194600
- Srp9: (TS28, knock-in reporter) PMID:24194600
- Srprb: (TS28, knock-in reporter) PMID:24194600
- Srsf11: (TS28, knock-in reporter) PMID:24194600
- Srsf2: (TS28, northern) PMID:11101696; (TS28, RT-PCR) PMID:11101696
- Ssbp2: (TS28, knock-in reporter) PMID:24194600
- Ssc5d: (TS28, RT-PCR) PMID:21217009
- Sst: (TS28, knock-in reporter) PMID:24194600
- Sstr1: (TS28, RT-PCR)
- St14: (TS28, RT-PCR) PMID:20152175
- Stac (src homology three (SH3) and cysteine rich domain): (TS28, RT-PCR) PMID:23818578
- Stac2: (TS28, RT-PCR) PMID:23818578
- Stambp: (TS28, knock-in reporter) PMID:24194600
- Stard10: (TS28, knock-in reporter) PMID:24194600
- Stat3: (TS28, immunohistochemistry) PMID:29911998
- Stc1: (TS28, RNA in situ) PMID:11306181; (TS28, immunohistochemistry) PMID:11306181; 1 more
- Steap2: (TS28, knock-in reporter) PMID:24194600
- Steap3: (TS28, knock-in reporter) PMID:24194600
- Stk16 (serine/threonine kinase 16): (TS28, northern) PMID:9817935; (TS28, knock-in reporter) PMID:24194600
- Stk38 (serine/threonine kinase 38): (TS28, knock-in reporter) PMID:24194600
- Stmn1: (TS28, northern) PMID:1438949
- Stmn2: (TS28, RT-PCR) PMID:1438949
- Stox2: (TS28, knock-in reporter) PMID:24194600
- Stra6: (TS28, RNA in situ) PMID:9203140
- Stra6l: (TS28, knock-in reporter) PMID:24194600
- Strn3: (TS28, knock-in reporter) PMID:24194600
- Strn4: (TS28, knock-in reporter) PMID:24194600
- Stx16: (TS28, knock-in reporter) PMID:24194600
- Stx2: (TS28, knock-in reporter) PMID:24194600
- Stxbp1: (TS28, knock-in reporter) PMID:24194600
- Sugt1: (TS28, knock-in reporter) PMID:24194600
- Sult2a1: (TS28, RT-PCR) PMID:12639899
- Sult2b1 (sulfotransferase family, cytosolic, 2B, member 1): (TS28, RT-PCR) PMID:12639899
- Sumo1: (TS28, knock-in reporter) PMID:24194600
- Sun2: (TS28, knock-in reporter) PMID:24194600
- Susd6: (TS28, knock-in reporter) PMID:24194600
- Suv39h1: (TS28, northern) PMID:11094092
- Suv39h2: (TS28, northern) PMID:11094092
- Suz12: (TS28, northern) PMID:19535498
- Svep1: (TS28, knock-in reporter) PMID:24194600
- Sycp3: (TS28, knock-in reporter) PMID:24194600
- Syn3: (TS28, knock-in reporter) PMID:24194600
- Syne3: (TS28, knock-in reporter) PMID:24194600
- Synm: (TS28, knock-in reporter) PMID:24194600
- Synrg: (TS28, knock-in reporter) PMID:24194600
- Tac4: (TS28, RT-PCR) PMID:12383518
- Tada1 (transcriptional adaptor 1): (TS28, knock-in reporter) PMID:24194600
- Taf6: (TS28, knock-in reporter) PMID:24194600
- Tafa1: (TS28, knock-in reporter) PMID:24194600
- Tagln: (TS28, RNase protection) PMID:8575061; (TS28, RT-PCR) PMID:16537907
- Tagln2: (TS28, northern) PMID:12049783
- Tango6: (TS28, knock-in reporter) PMID:24194600
- Tarbp1: (TS28, knock-in reporter) PMID:24194600
- Tbc1d1: (TS28, knock-in reporter) PMID:24194600
- Tbc1d4: (TS28, knock-in reporter) PMID:24194600
- Tbcb (tubulin folding cofactor B): (TS28, northern) PMID:17217416
- Tbck: (TS28, knock-in reporter) PMID:24194600
- Tbkbp1: (TS28, knock-in reporter) PMID:24194600
- Tbrg1: (TS28, northern) PMID:7654366
- Tbx10: (TS28, RT-PCR) PMID:9545502
- Tcaim: (TS28, knock-in reporter) PMID:24194600
- Tcf21: (TS28, northern) PMID:9733105; (TS28, northern) PMID:9545526; 1 more
- Tcp1: (TS28, northern) PMID:1383093
- Tcra: (TS28, RT-PCR) PMID:2052354
- Tcrd: (TS28, RT-PCR) PMID:2052354
- Tead2: (TS28, northern) PMID:11024178; (TS28, northern) PMID:9502435
- Tead3: (TS28, northern) PMID:9502435
- Tent4a: (TS28, knock-in reporter) PMID:24194600
- Tex2: (TS28, knock-in reporter) PMID:24194600
- Tfpi2: (TS28, northern) PMID:8945635
- Tgfb1 (transforming growth factor, beta 1): (TS28, northern) PMID:8164195
- Tgfb2: (TS28, immunohistochemistry) PMID:7687212; (TS28, RNA in situ) PMID:7687212; 1 more
- Tgfbr1: (TS28, knock-in reporter); (TS28, northern) PMID:11675471; 2 more
- Tgfbr2: (TS28, RNase protection) PMID:8541216; (TS28, northern) PMID:11675471; 2 more
- Tgm2: (TS28, RT-PCR) PMID:15857675
- Tgm3 (transglutaminase 3, E polypeptide): (TS28, knock-in reporter) PMID:24194600
- Tha1: (TS28, RT-PCR) PMID:15757516
- Thbd: (TS28, knock-in reporter) PMID:24194600
- Thbs1: (TS28, knock-in reporter) PMID:24194600
- Thbs4: (TS28, RT-PCR)
- Thra: (TS28, knock-in reporter) PMID:24194600
- Thsd1: (TS28, knock-in reporter) PMID:24194600
- Thsd4: (TS28, RT-PCR) PMID:19940141
- Thsd7a: (TS28, knock-in reporter) PMID:24194600
- Timm10b: (TS28, knock-in reporter) PMID:24194600
- Timm22: (TS28, knock-in reporter) PMID:24194600
- Timp1: (TS28, RNA in situ) PMID:7626795; (TS28, RNA in situ) PMID:10090151; 3 more
- Timp2: (TS28, RT-PCR) PMID:11988080; (TS28, RNA in situ) PMID:9325265; 2 more
- Timp3: (TS28, northern) PMID:9013889; (TS28, northern) PMID:9285822; 2 more
- Timp4: (TS28, RT-PCR) PMID:11988080
- Tiparp: (TS28, knock-in reporter) PMID:24194600
- Tiprl: (TS28, knock-in reporter) PMID:24194600
- Tlk1: (TS28, knock-in reporter) PMID:24194600
- Tlr2: (TS28, RT-PCR)
- Tm4sf4: (TS28, knock-in reporter) PMID:24194600
- Tmco6: (TS28, knock-in reporter) PMID:24194600
- Tmed10: (TS28, knock-in reporter) PMID:24194600
- Tmed3: (TS28, knock-in reporter) PMID:24194600
- Tmem100: (TS28, knock-in reporter) PMID:24194600
- Tmem106b: (TS28, knock-in reporter) PMID:24194600
- Tmem119: (TS28, knock-in reporter) PMID:24194600
- Tmem129: (TS28, knock-in reporter) PMID:24194600
- Tmem14a: (TS28, knock-in reporter) PMID:24194600
- Tmem14c: (TS28, northern) PMID:25157825
- Tmem161b: (TS28, knock-in reporter) PMID:24194600
- Tmem181a (transmembrane protein 181A): (TS28, knock-in reporter) PMID:24194600
- Tmem184b: (TS28, knock-in reporter) PMID:24194600
- Tmem222: (TS28, knock-in reporter) PMID:24194600
- Tmem237: (TS28, knock-in reporter) PMID:24194600
- Tmem248: (TS28, knock-in reporter) PMID:24194600
- Tmem51: (TS28, knock-in reporter) PMID:24194600
- Tmem79: (TS28, knock-in reporter) PMID:24194600
- Tmod2 (tropomodulin 2): (TS28, knock-in reporter) PMID:24194600
- Tmprss13: (TS28, RT-PCR)
- Tmprss2: (TS28, RT-PCR) PMID:16428450; (TS28, RT-PCR) PMID:20152175
- Tmprss6: (TS28, RT-PCR) PMID:12744720; (TS28, RNA in situ) PMID:12744720
- Tmtc3: (TS28, knock-in reporter) PMID:24194600
- Tmub2: (TS28, knock-in reporter) PMID:24194600
- Tmx2: (TS28, knock-in reporter) PMID:24194600
- Tnf: (TS28, northern) PMID:21153132; (TS28, western) PMID:26031240
- Tnfrsf1a: (TS28, northern) PMID:21153132; (TS28, knock-in reporter) PMID:24194600
- Tnfrsf1b (tumor necrosis factor receptor superfamily, member 1b): (TS28, northern) PMID:21153132
- Tnfrsf23: (TS28, northern) PMID:12102730
- Tnfsf10: (TS28, knock-in reporter) PMID:24194600
- Tnip1: (TS28, knock-in reporter) PMID:24194600
- Tnks2: (TS28, knock-in reporter) PMID:24194600
- Tnpo2: (TS28, knock-in reporter) PMID:24194600
- Tnxb: (TS28, knock-in reporter) PMID:24194600
- Toe1: (TS28, knock-in reporter) PMID:24194600
- Tomm6 (translocase of outer mitochondrial membrane 6): (TS28, knock-in reporter) PMID:24194600
- Top3a: (TS28, knock-in reporter) PMID:24194600
- Tor1aip1: (TS28, knock-in reporter) PMID:24194600
- Tox4: (TS28, knock-in reporter) PMID:24194600
- Tpcn1: (TS28, knock-in reporter) PMID:24194600
- Tpcn2: (TS28, knock-in reporter) PMID:24194600
- Tpgs2: (TS28, knock-in reporter) PMID:24194600
- Tpp1: (TS28, RT-PCR)
- Tppp: (TS28, knock-in reporter) PMID:24194600
- Tppp3: (TS28, western) PMID:29901777; (TS28, RT-PCR) PMID:29901777
- Tprn: (TS28, knock-in reporter) PMID:24194600
- Tpsab1: (TS28, RT-PCR) PMID:14583634
- Tpsb2 (tryptase beta 2): (TS28, RT-PCR) PMID:14583634
- Trappc2: (TS28, knock-in reporter) PMID:24194600
- Trappc2b: (TS28, knock-in reporter) PMID:24194600
- Trarg1: (TS28, RT-PCR) PMID:17689857
- Trcg1 (taste receptor cell gene 1): (TS28, RT-PCR) PMID:15780750
- Trib2: (TS28, knock-in reporter) PMID:24194600
- Trim25: (TS28, RNA in situ) PMID:7592654; (TS28, northern) PMID:7592654
- Trim39: (TS28, knock-in reporter) PMID:24194600
- Trip13 (thyroid hormone receptor interactor 13): (TS28, knock-in reporter) PMID:24194600
- Trit1: (TS28, knock-in reporter) PMID:24194600
- Trp53 (transformation related protein 53): (TS28, western) PMID:26031240; (TS28, knock-in reporter) PMID:24194600
- Trp63: (TS28, RT-PCR) PMID:15922574
- Trpc5 (transient receptor potential cation channel, subfamily C, member 5): (TS28, knock-in reporter) PMID:24194600
- Trpc6: (TS28, knock-in reporter) PMID:24194600
- Trpm6: (TS28, northern) PMID:19692351
- Trpm7: (TS28, knock-in reporter) PMID:24194600
- Try4: (TS28, knock-in reporter) PMID:24194600
- Tsc2: (TS28, northern) PMID:8777431
- Tspan11: (TS28, knock-in reporter) PMID:24194600
- Tspan18: (TS28, knock-in reporter) PMID:24194600
- Tspo: (TS28, RT-PCR) PMID:19729679; (TS28, RT-PCR) PMID:14630713
- Tspyl2: (TS28, northern) PMID:12619135; (TS28, knock-in reporter) PMID:24194600
- Ttc9: (TS28, western) PMID:22917536
- Ttll6 (tubulin tyrosine ligase-like family, member 6): (TS28, knock-in reporter) PMID:24194600
- Ttpa: (TS28, northern) PMID:11076932
- Tubb6: (TS28, knock-in reporter) PMID:24194600
- Tulp3: (TS28, knock-in reporter) PMID:24194600
- Twist2: (TS28, RT-PCR) PMID:7589808; (TS28, knock-in reporter) PMID:24194600
- Twsg1: (TS28, RT-PCR)
- Txnip: (TS28, knock-in reporter) PMID:24194600
- Txnl1: (TS28, RNA in situ) PMID:16438969
- Tyms: (TS28, knock-in reporter) PMID:24194600
- Tyw1: (TS28, knock-in reporter) PMID:24194600
- Ube2a: (TS28, knock-in reporter) PMID:24194600
- Ube2b: (TS28, knock-in reporter) PMID:24194600
- Ube2c: (TS28, knock-in reporter) PMID:24194600
- Ube2e2: (TS28, knock-in reporter) PMID:24194600
- Ube2g1: (TS28, knock-in reporter) PMID:24194600
- Ube2j1: (TS28, knock-in reporter) PMID:24194600
- Ube2m: (TS28, knock-in reporter) PMID:24194600
- Ube2o: (TS28, knock-in reporter) PMID:24194600
- Ube2q1 (ubiquitin-conjugating enzyme E2Q family member 1): (TS28, RT-PCR) PMID:23108111
- Ube3c: (TS28, knock-in reporter) PMID:24194600
- Ubr2 (ubiquitin protein ligase E3 component n-recognin 2): (TS28, knock-in reporter) PMID:24194600
- Ubxn2a: (TS28, knock-in reporter) PMID:24194600
- Ubxn7 (UBX domain protein 7): (TS28, knock-in reporter) PMID:24194600
- Uchl1 (ubiquitin carboxy-terminal hydrolase L1): (TS28, RT-PCR)
- Unc45a: (TS28, knock-in reporter) PMID:24194600
- Uqcrq: (TS28, RT-PCR) PMID:16901643
- Usf3: (TS28, knock-in reporter) PMID:24194600
- Usp14: (TS28, knock-in reporter) PMID:24194600
- Usp2: (TS28, knock-in reporter) PMID:24194600
- Usp22 (ubiquitin specific peptidase 22): (TS28, northern) PMID:16378762; (TS28, knock-in reporter) PMID:24194600
- Usp3: (TS28, knock-in reporter) PMID:24194600
- Usp38: (TS28, knock-in reporter) PMID:24194600
- Usp42: (TS28, northern) PMID:16904385
- Uts2: (TS28, knock-in reporter) PMID:24194600
- Vamp8: (TS28, knock-in reporter) PMID:24194600
- Vcam1: (TS28, RT-PCR) PMID:9916011
- Vcl: (TS28, RT-PCR) PMID:18061163
- Vcp: (TS28, western) PMID:30476006; (TS28, RT-PCR) PMID:30476006
- Vegfa: (TS28, northern) PMID:7490564
- Vezf1: (TS28, northern) PMID:9986727
- Vezt: (TS28, knock-in reporter) PMID:24194600
- Vldlr: (TS28, northern) PMID:7544347
- Vopp1: (TS28, knock-in reporter) PMID:24194600
- Vps13c: (TS28, knock-in reporter) PMID:24194600
- Vps39 (VPS39 HOPS complex subunit): (TS28, knock-in reporter) PMID:24194600
- Vps4a: (TS28, knock-in reporter) PMID:24194600
- Vwa2: (TS28, RT-PCR) PMID:14506275; (TS28, northern) PMID:14506275; 1 more
- Wars1: (TS28, knock-in reporter) PMID:24194600
- Wbp1l: (TS28, knock-in reporter) PMID:24194600
- Wdr12: (TS28, knock-in reporter) PMID:24194600
- Wdr19 (WD repeat domain 19): (TS28, northern) PMID:12906858
- Wdr24: (TS28, knock-in reporter) PMID:24194600
- Wdr45: (TS28, western) PMID:34799629
- Whamm: (TS28, knock-in reporter) PMID:24194600
- Wnt10a: (TS28, northern) PMID:8875992
- Wnt10b: (TS28, RNase protection) PMID:8875992; (TS28, northern) PMID:8875992
- Wnt11: (TS28, knock-in reporter) PMID:24194600
- Wnt4: (TS28, RNA in situ) PMID:9435283
- Wnt5a: (TS28, RNA in situ) PMID:9435283
- Wnt5b: (TS28, knock-in reporter) PMID:24194600
- Wnt7a: (TS28, RNA in situ) PMID:9435283
- Wt1: (TS28, RNA in situ) PMID:7609158
- Wtip: (TS28, knock-in reporter) PMID:24194600
- Xcr1: (TS28, RT-PCR)
- Xk: (TS28, knock-in reporter) PMID:24194600
- Xpnpep3: (TS28, knock-in reporter) PMID:24194600
- Xpot: (TS28, knock-in reporter) PMID:24194600
- Ybx2: (TS28, northern) PMID:11566752
- Yju2: (TS28, knock-in reporter) PMID:24194600
- Ylpm1: (TS28, knock-in reporter) PMID:24194600
- Yod1: (TS28, knock-in reporter) PMID:24194600
- Ypel1: (TS28, knock-in reporter) PMID:24194600
- Ypel3: (TS28, knock-in reporter) PMID:24194600
- Yy1: (TS28, western) PMID:28682643
- Zbed4: (TS28, knock-in reporter) PMID:24194600
- Zbtb4: (TS28, knock-in reporter) PMID:24194600
- Zbtb43: (TS28, knock-in reporter) PMID:24194600
- Zbtb5: (TS28, knock-in reporter) PMID:24194600
- Zcwpw1: (TS28, RT-PCR) PMID:31453335
- Zdhhc23: (TS28, knock-in reporter) PMID:24194600
- Zfp106 (zinc finger protein 106): (TS28, RT-PCR) PMID:27418600
- Zfp119a: (TS28, knock-in reporter) PMID:24194600
- Zfp14: (TS28, knock-in reporter) PMID:24194600
- Zfp207: (TS28, knock-in reporter) PMID:24194600
- Zfp276: (TS28, northern) PMID:10936049
- Zfp346: (TS28, knock-in reporter) PMID:24194600
- Zfp36l2: (TS28, northern) PMID:19633199
- Zfp395: (TS28, knock-in reporter) PMID:24194600
- Zfp420: (TS28, knock-in reporter) PMID:24194600
- Zfp521: (TS28, northern) PMID:19095088
- Zfp580: (TS28, knock-in reporter) PMID:24194600
- Zfp60: (TS28, knock-in reporter) PMID:24194600
- Zfp689: (TS28, knock-in reporter) PMID:24194600
- Zfp871: (TS28, knock-in reporter) PMID:24194600
- Zfp932: (TS28, RT-PCR) PMID:21177534
- Zfp961: (TS28, knock-in reporter) PMID:24194600
- Zfpl1: (TS28, knock-in reporter) PMID:24194600
- Zfyve21: (TS28, knock-in reporter) PMID:24194600
- Zhx3 (zinc fingers and homeoboxes 3): (TS28, knock-in reporter) PMID:24194600
- Zmiz2: (TS28, knock-in reporter) PMID:24194600
- Zscan10: (TS28, northern) PMID:17628018
- Zscan21: (TS28, knock-in reporter) PMID:24194600
- Zwilch: (TS28, knock-in reporter) PMID:24194600
- Zzef1: (TS28, knock-in reporter) PMID:24194600
